# spindle

Organism: Candida tropicalis MYA-3404
Source: Gene Ontology annotations
Aspect: cellular component
Evidence codes: IEA electronic annotation

The array of microtubules and associated molecules that forms between opposite poles of a eukaryotic cell during mitosis or meiosis and serves to move the duplicated chromosomes apart.

Genes annotated directly (2):
- TUB1 (alpha-tubulin): located in, IEA
- CDC5 (polo kinase): located in, IEA

Further genes annotated to more specific terms (7):
- CDC15 (serine/threonine protein kinase)
- CTRG_00669 (uncharacterized protein)
- DAD2 (Dad2p)
- KIP1 (Kip1p)
- KIP3 (tubulin-dependent ATPase)
- SPC98 (Spc98p)
- TUB2 (beta-1 tubulin)

Identifier: GO:0005819
Parent terms: is a intracellular membraneless organelle; part of microtubule cytoskeleton
Child terms with annotated genes: spindle pole (2); spindle microtubule (3); spindle midzone (2); mitotic spindle (3)
